proteasome-associated autoinflammatory syndrome
Drosophila melanogaster, Alliance of Genome Resources disease annotations

An autoinflammatory disease that is characterized by early onset, dermatitis, dysregulation of the immune response and variable features of recurrent fever, joint contractures, lipodystrophy, hepatosplenomegaly, anemia and calcifications.

Identifier: DOID:0060913
Synonyms: proteasome-associated autoinflammatory syndromes; PROTEOSOME-ASSOCIATED AUTOINFLAMMATORY SYNDROME
Parent terms: is a autoinflammatory disease; is a lipodystrophy; is a Hereditary Autoinflammatory Diseases
Child terms with annotated genes: proteasome-associated autoinflammatory syndrome 1 (3); proteosome-associated autoinflammatory syndrome 2 (1); proteosome-associated autoinflammatory syndrome 4 (1); proteosome-associated autoinflammatory syndrome 3 (1); proteosome-associated autoinflammatory syndrome 5 (2)
Evidence codes: IEA electronic annotation

Associated genes (1):
- Prosbeta1 (Proteasome beta1 subunit): implicated via orthology, IEA based on PSMB9 (Hsa)

Further genes annotated to more specific terms (8):
CG12321, Pomp, Prosbeta2, Prosbeta2R2, Prosbeta5, Prosbeta5R1, Prosbeta5R2, Prosbeta7
